microRNA set: Zhx1
Species: Mus musculus
Database: miEAA, miRTarBase mature

microRNAs (1):
- mmu-miR-297a-5p
